Organism: Rattus norvegicus
Source: miEAA, miRBase Seed family mature

microRNAs (1):
- rno-miR-184

microRNA set: GGACGGA
